GO term: AIP1-IRE1 complex
Species: Mus musculus
Database: Gene Ontology annotations
Description: A protein complex consisting of IRE1 (inositol-requiring enzyme-1) bound to AIP1 (ASK1-interacting protein 1/DAB2-interacting protein).
Identifier: GO:1990597
Synonyms: IRE1-DAB2IP complex
Parent terms: is a protein-containing complex
Aspect: cellular component
Evidence codes: IEA electronic annotation; IPI physical interaction; ISO sequence orthology

Genes annotated directly (2):
- Dab2ip (disabled 2 interacting protein): part of, IPI with Ern1 (existence overlaps response to endoplasmic reticulum stress) PMID:18281285; IEA; ISO
- Ern1 (endoplasmic reticulum to nucleus signalling 1): part of, IPI with Dab2ip (existence overlaps response to endoplasmic reticulum stress) PMID:18281285
